PMC12211054-spectrum.00100-25-s0002.pdf-69-NFIC_NFIC
Homo sapiens, Harmonizome dataset Rummagene Transcription Factor Associations 2026

Study: PMC12211054
Set type: transcription factor
Association: gene-transcription factor associations from automated text-mining of biomedical literature
Measurement: association by text-mining

Genes (49):
- NFKBIB (NFKB inhibitor beta)
- NLRX1 (NLR family member X1)
- NFYB (nuclear transcription factor Y subunit beta)
- NUBP2 (NUBP iron-sulfur cluster assembly factor 2, cytosolic)
- NKAP (NFKB activating protein)
- NUDT15 (nudix hydrolase 15)
- NR2F1 (nuclear receptor subfamily 2 group F member 1)
- NUDT22 (nudix hydrolase 22)
- NTAQ1 (N-terminal glutamine amidase 1)
- NOTCH2 (notch receptor 2)
- NR1H2 (nuclear receptor subfamily 1 group H member 2)
- NME9 (NME/NM23 family member 9)
- NFKBIL1 (NFKB inhibitor like 1)
- NOTUM (notum, palmitoleoyl-protein carboxylesterase)
- NOL12 (nucleolar protein 12)
- NUDT12 (nudix hydrolase 12)
- NRROS (negative regulator of reactive oxygen species)
- NRIP3 (nuclear receptor interacting protein 3)
- NUP107 (nucleoporin 107)
- NRAS (NRAS proto-oncogene, GTPase)
- NMD3 (NMD3 ribosome export adaptor)
- NPRL3 (NPR3 like, GATOR1 complex subunit)
- NOP53 (NOP53 ribosome biogenesis factor)
- NOXA1 (NADPH oxidase activator 1)
- NFIC (nuclear factor I C)
- NR2C1 (nuclear receptor subfamily 2 group C member 1)
- NKIRAS1 (NFKB inhibitor interacting Ras like 1)
- NIT2 (nitrilase family member 2)
- NUP54 (nucleoporin 54)
- NUP133 (nucleoporin 133)
- NHLRC3 (NHL repeat containing 3)
- NRIP1 (nuclear receptor interacting protein 1)
- NT5C2 (5'-nucleotidase, cytosolic II)
- NTHL1 (nth like DNA glycosylase 1)
- NSRP1 (nuclear speckle splicing regulatory protein 1)
- NPFF (neuropeptide FF-amide peptide precursor)
- NMRK1 (nicotinamide riboside kinase 1)
- NT5C3A (5'-nucleotidase, cytosolic IIIA)
- NR1D2 (nuclear receptor subfamily 1 group D member 2)
- NUP155 (nucleoporin 155)
- NKRF (NFKB repressing factor)
- NMUR1 (neuromedin U receptor 1)
- NOTCH1 (notch receptor 1)
- NOP58 (NOP58 ribonucleoprotein)
- NRK (Nik related kinase)
- NUDT21 (nudix hydrolase 21)
- NUFIP2 (nuclear FMR1 interacting protein 2)
- NPY1R (neuropeptide Y receptor Y1)
- NRXN2 (neurexin 2)
